Organism: Danio rerio
Source: Alliance of Genome Resources disease annotations
Evidence codes: IEA electronic annotation

Associated genes (1):
- pfn1 (profilin 1): implicated via orthology, IEA based on PFN1 (Hsa)

Disease: amyotrophic lateral sclerosis type 18
An amyotrophic lateral sclerosis that has material basis in mutation in the PFN1 gene on chromosome 17.
Identifier: DOID:0060209
Synonyms: ALS18; amyotrophic lateral sclerosis 18; PFN1-RELATED CONDITION
Parent terms: is a amyotrophic lateral sclerosis
